GO Molecular Function Annotations 2015
Organism: Homo sapiens
Source: Harmonizome

2,3-bisphosphoglycerate-dependent phosphoglycerate mutase activity: PGAM2
  Catalysis of the reaction: 2-phospho-D-glycerate = 3-phospho-D-glycerate; this reaction requires the cofactor 2,3-bisphosphoglycerate. (Gene Ontology, GO_0046538)
delta4-3-oxosteroid 5beta-reductase activity: AKR1C3, AKR1D1
  Catalysis of the reactions: (1) 5beta-cholestan-3-one + NADP+ = cholest-4-en-3-one + NADPH + H+ and (2) 17,21-dihydroxy-5beta-pregnane-3,11,20-trione + NADP+ = cortisone + NADPH + H+. (Gene Ontology, GO_0047787)
aspartate binding: CAD
  Interacting selectively and non-covalently with aspartate, the alpha-amino-acid anion of 2-aminobutanedioic acid that has formula C4H5NO4. (Gene Ontology, GO_0070335)
medium-chain-(s)-2-hydroxy-acid oxidase activity: HAO1, HAO2
  Catalysis of the reaction: medium-chain-(S)-2-hydroxy-acid + O2 = medium-chain-2-oxo acid + hydrogen peroxide. Medium chain refers to a chain length of between 8 and 12 carbons. (Gene Ontology, GO_0052854)
nicotinamide phosphoribosyltransferase activity: NAMPT
  Catalysis of the reaction: diphosphate + nicotinamide mononucleotide = 5-phospho-alpha-D-ribose 1-diphosphate + H(+) + nicotinamide. (Gene Ontology, GO_0047280)
maleylacetoacetate isomerase activity: GSTZ1
  Catalysis of the reaction: 4-maleylacetoacetate = 4-fumarylacetoacetate. (Gene Ontology, GO_0016034)
tubulin n-acetyltransferase activity: ATAT1
  Catalysis of the reaction: acetyl-CoA + (alpha-tubulin) L-lysine = CoA + (alpha-tubulin) N6-acetyl-L-lysine. (Gene Ontology, GO_0019799)
inositol-3-diphosphate-1,2,4,5,6-pentakisphosphate diphosphatase activity: NUDT10, NUDT11, NUDT3, NUDT4
  Catalysis of the reaction: inositol 3-diphosphate 1,2,4,5,6-pentakisphosphate + H2O = inositol 1,2,3,4,5,6-hexakisphosphate + phosphate + 2 H+. (Gene Ontology, GO_0052844)
transferrin receptor activity: TFR2, TFRC
  Combining selectively with transferrin, and delivering transferrin into the cell via endocytosis. Transferrin is a major iron carrier protein in vertebrates. (Gene Ontology, GO_0004998)
gkap/homer scaffold activity: HOMER2, SHANK1, SHANK2, SHANK3
  Functions as a physical support bridging the N-methyl-D-aspartate receptor-PSD-95-GKAP complex and the mGluR-Homer complex, which are involved in receptor signaling in synapses. (Gene Ontology, GO_0030160)
steroid 11-beta-monooxygenase activity: CYP11B1, CYP11B2
  Catalysis of the reaction: a steroid + reduced adrenal ferredoxin + O2 = an 11-beta-hydroxysteroid + oxidized adrenal ferredoxin + H2O. (Gene Ontology, GO_0004507)
palmitoyl hydrolase activity: LYPLA1, PPT1, PPT2
  Catalysis of a hydrolase reaction that removes a palmitoyl moiety from some substrate. (Gene Ontology, GO_0098599)
alpha-methylacyl-coa racemase activity: AMACR
  Catalysis of the reaction: (2S)-2-methylacyl-CoA = (2R)-2-methylacyl-CoA. (Gene Ontology, GO_0008111)
complement component c5a receptor activity: C5AR1
  Combining with the C5a product of the complement cascade and transmitting the signal from one side of the membrane to the other to initiate a change in cell activity. (Gene Ontology, GO_0004878)
alpha1-adrenergic receptor activity: ADRA1A, ADRA1B, ADRA1D
  Combining with epinephrine or norepinephrine to initiate a change in cell activity via activation of a G protein, with pharmacological characteristics of alpha1-adrenergic receptors; the activity involves transmitting the signal to the Gq alpha subunit of a heterotrimeric G protein. (Gene Ontology, GO_0004937)
biotin-[methylcrotonoyl-coa-carboxylase] ligase activity: HLCS
  Catalysis of the reaction: ATP + biotin + apo-(3-methylcrotonoyl-CoA:carbon-dioxide ligase (ADP-forming)) = AMP + diphosphate + (3-methylcrotonoyl-CoA:carbon-dioxide ligase (ADP-forming)). (Gene Ontology, GO_0004078)
talin binding: PIP5K1C
  Interacting selectively and non-covalently with a talin, a family of related cytoskeletal proteins that play a role in assembly of actin filaments and migration of various cell types. (Gene Ontology, GO_1990147)
ryanodine-sensitive calcium-release channel activity: FKBP1B, RYR1, RYR2, RYR3
  Catalysis of the transmembrane transfer of a calcium ion by a channel that opens when a ryanodine class ligand has been bound by the channel complex or one of its constituent parts. (Gene Ontology, GO_0005219)
exo-alpha-(2->8)-sialidase activity: NEU1, NEU2, NEU3, NEU4
  Catalysis of the hydrolysis of alpha-(2->8)-glycosidic linkages of terminal sialic residues in substrates. (Gene Ontology, GO_0052796)
trimethyllysine dioxygenase activity: TMLHE
  Catalysis of the reaction: 2-oxoglutarate + N(6),N(6),N(6)-trimethyl-L-lysine + O(2) = 3-hydroxy-N(6),N(6),N(6)-trimethyl-L-lysine + CO(2) + succinate. (Gene Ontology, GO_0050353)
indoleamine 2,3-dioxygenase activity: IDO1, IDO2
  Catalysis of the reaction: tryptophan + O2 = N-formylkynurenine. The product of the reaction depends on the substrate; D-tryptophan produces N-formyl-D-kynurenine, and L-tryptophan produces N-formyl-L-kynurenine. (Gene Ontology, GO_0033754)
d4 dopamine receptor binding: CLIC6, PPP1R1B
  Interacting selectively and non-covalently with a D4 dopamine receptor. (Gene Ontology, GO_0031751)
o-octanoyltransferase activity: CROT
  Catalysis of the transfer of an octanoyl group to an oxygen atom on the acceptor molecule. (Gene Ontology, GO_0016414)
dolichyl pyrophosphate man9glcnac2 alpha-1,3-glucosyltransferase activity: ALG6, ALG8
  Catalysis of the addition of the first glucose residue to the lipid-linked oligosaccharide precursor for N-linked glycosylation; the transfer of glucose from dolichyl phosphate glucose (Dol-P-Glc) on to the lipid-linked oligosaccharide Man(9)GlcNAc(2)-PP-Dol. (Gene Ontology, GO_0042281)
5-oxo-6e,8z,11z,14z-icosatetraenoic acid binding: OXER1
  Interacting selectively and non-covalently with 5-oxo-6E,8Z,11Z,14Z-icosatetraenoic acid, a straight-chain fatty acid with twenty carbon atoms and four double bonds. (Gene Ontology, GO_0050646)
reelin receptor activity: LRP8, VLDLR
  Combining with the secreted glycoprotein reelin, and transmitting the signal from one side of the membrane to the other to initiate a change in cell activity. (Gene Ontology, GO_0038025)
malonyl-coa decarboxylase activity: MLYCD
  Catalysis of the reaction: malonyl-CoA = acetyl-CoA + CO2. (Gene Ontology, GO_0050080)
histamine oxidase activity: AOC1
  Catalysis of the reaction: histamine + H2O + O2 = imidazole-4-acetaldehyde + NH3 + hydrogen peroxide + H+. (Gene Ontology, GO_0052598)
c-methyltransferase activity: COQ3
  Catalysis of the transfer of a methyl group to the carbon atom of an acceptor molecule. (Gene Ontology, GO_0008169)
diphthine-ammonia ligase activity: DPH6
  Catalysis of the reaction: ATP + diphthine + NH(4)(+) = ADP + diphthamide + H(+) + phosphate. (Gene Ontology, GO_0017178)
